# Marfan Syndrome, Autosomal Recessive

Organism: Rattus norvegicus
Source: Rat Genome Database disease ontology annotations
Evidence codes: ISO sequence orthology

Genes annotated directly (1):
- Efemp1 (EGF-like fibulin extracellular matrix protein 1): ISO from ClinVar PMID:28492532

Identifier: DOID:9007529
Synonyms: RECESSIVE MARFANOID SYNDROME WITH SEVERE HERNIATION
Parent terms: is a Marfan syndrome
